Organism: Homo sapiens
Source: Enrichr library Virus-Host PPI P-HIPSTer 2020
Set type: human proteins that interact, or are predicted to interact, with a virus or viral protein
Resource: http://phipster.org/

Genes (17):
- SRC (SRC proto-oncogene, non-receptor tyrosine kinase)
- BAG3 (BAG cochaperone 3)
- YWHAQ (tyrosine 3-monooxygenase/tryptophan 5-monooxygenase activation protein theta)
- HDAC1 (histone deacetylase 1)
- YWHAH (tyrosine 3-monooxygenase/tryptophan 5-monooxygenase activation protein eta)
- HDAC3 (histone deacetylase 3)
- SFN (stratifin)
- ATM (ATM serine/threonine kinase)
- YWHAB (tyrosine 3-monooxygenase/tryptophan 5-monooxygenase activation protein beta)
- YWHAG (tyrosine 3-monooxygenase/tryptophan 5-monooxygenase activation protein gamma)
- STAT1 (signal transducer and activator of transcription 1)
- HDAC2 (histone deacetylase 2)
- STAT3 (signal transducer and activator of transcription 3)
- APP (amyloid beta precursor protein)
- YWHAE (tyrosine 3-monooxygenase/tryptophan 5-monooxygenase activation protein epsilon)
- GRB2 (growth factor receptor bound protein 2)
- YWHAZ (tyrosine 3-monooxygenase/tryptophan 5-monooxygenase activation protein zeta)

Gene list: Macacine alphaherpesvirus 1 tegument protein UL14 (gene: UL14)
